GO term: regulation of hematopoietic progenitor cell differentiation
Species: Bos taurus
Database: Gene Ontology annotations
Description: Any process that modulates the frequency, rate or extent of hematopoietic progenitor cell differentiation.
Identifier: GO:1901532
Synonyms: regulation of haematopoietic progenitor cell differentiation; regulation of haemopoietic progenitor cell differentiation; regulation of hemopoietic progenitor cell differentiation
Parent terms: is a regulation of cell differentiation
Regulates: regulates hematopoietic progenitor cell differentiation
Child terms with annotated genes: negative regulation of hematopoietic progenitor cell differentiation (9); positive regulation of hematopoietic progenitor cell differentiation (5); regulation of hematopoietic stem cell differentiation (10); regulation of lymphoid progenitor cell differentiation (7)
Aspect: biological process
Evidence codes: IEA electronic annotation

Genes annotated directly (1):
- EIF2AK2 (eukaryotic translation initiation factor 2 alpha kinase 2): involved in, IEA

Further genes annotated to more specific terms (19):
MIXL1, YTHDF2, ZBTB1, NOTCH1, FLCN, NUDT21, HSPA9, PCID2, FOXC1, MYB, HES1, NFE2L2, TMSB4, PUS7, DHX36, TCF15, KAT5, SETD1A, ZNHIT1
